prothoracic tarsal segment 5
Drosophila melanogaster, Alliance of Genome Resources curated wild-type expression

Fifth tarsal segment of the prothoracic leg. Proximally it articulates with the tarsal segment 4, and distally it with the pretarsus.

Identifier: FBbt:00004674
Synonyms: T1 tarsal segment 5
Parent terms: is a prothoracic tarsal segment; is a tarsal segment 5

Genes expressed here (30):
- dsx (doublesex): (adult stage, in situ reporter) PMID:20454565
- Gr22b (Gustatory receptor 22b): (adult stage, in situ reporter) PMID:24849350
- Gr22c (Gustatory receptor 22c): (adult stage, in situ reporter) PMID:24849350; (adult stage, in situ reporter) PMID:23810192
- Gr22d (Gustatory receptor 22d): (adult stage, in situ reporter) PMID:24849350
- Gr28a (Gustatory receptor 28a): (adult stage, in situ reporter) PMID:18067151; (adult stage, in situ reporter) PMID:24849350
- Gr28b (Gustatory receptor 28b): (adult stage, in situ reporter) PMID:18067151; (adult stage, in situ reporter) PMID:24849350
- Gr32a (Gustatory receptor 32a): (adult stage, in situ reporter) PMID:23810192; (adult stage, in situ reporter) PMID:24849350
- Gr33a (Gustatory receptor 33a): (adult stage, in situ reporter) PMID:24849350; (adult stage, in situ reporter) PMID:23810192
- Gr36a (Gustatory receptor 36a): (adult stage, in situ reporter) PMID:24849350
- Gr39a (Gustatory receptor 39a): (adult stage, in situ reporter) PMID:23810192; (adult stage, in situ reporter) PMID:24849350
- Gr39b (Gustatory receptor 39b): (adult stage, in situ reporter) PMID:24849350
- Gr43a (Gustatory receptor 43a): (adult stage, in situ reporter) PMID:24849350
- Gr58c (Gustatory receptor 58c): (adult stage, in situ reporter) PMID:24849350
- Gr59a (Gustatory receptor 59a): (adult stage, in situ reporter) PMID:24849350
- Gr59d (Gustatory receptor 59d): (adult stage, in situ reporter) PMID:24849350
- Gr5a (Gustatory receptor 5a): (adult stage, in situ reporter) PMID:24849350
- Gr61a (Gustatory receptor 61a): (adult stage, in situ reporter) PMID:24849350
- Gr64c (Gustatory receptor 64c): (adult stage, in situ reporter) PMID:24849350
- Gr64e (Gustatory receptor 64e): (adult stage, in situ reporter) PMID:24849350
- Gr64f (Gustatory receptor 64f): (adult stage, in situ reporter) PMID:24849350; (adult stage, in situ reporter) PMID:23810192
- Gr66a (Gustatory receptor 66a): (adult stage, in situ reporter) PMID:24849350
- Gr89a (Gustatory receptor 89a): (adult stage, in situ reporter) PMID:24849350
- Gr8a (Gustatory receptor 8a): (adult stage, in situ reporter) PMID:24849350
- Gr93b (Gustatory receptor 93b): (adult stage, in situ reporter) PMID:24849350
- Gr98d (Gustatory receptor 98d): (adult stage, in situ reporter) PMID:24849350
- Ir20a (Ionotropic receptor 20a): (adult stage, in situ reporter) PMID:25123314
- Ir47a (Ionotropic receptor 47a): (adult stage, in situ reporter) PMID:25123314
- Ir56b (Ionotropic receptor 56b): (adult stage, in situ reporter) PMID:25123314
- Ir62a (Ionotropic receptor 62a): (adult stage, in situ reporter) PMID:25123314
- Ir94h (Ionotropic receptor 94h): (adult stage, in situ reporter) PMID:25123314
